Set: Oculodentodigital dysplasia
Species: Homo sapiens
Database: Enrichr library Rare Diseases AutoRIF Gene Lists
Set type: genes associated with a disease
Resource: https://amp.pharm.mssm.edu/geneshot/

Genes (50):
- COL10A1 (collagen type X alpha 1 chain)
- HDAC2 (histone deacetylase 2)
- GJA1 (gap junction protein alpha 1)
- GJB1 (gap junction protein beta 1)
- SRI (sorcin)
- FLT1 (fms related receptor tyrosine kinase 1)
- MSX1 (msh homeobox 1)
- IRF6 (interferon regulatory factor 6)
- TFAP2C (transcription factor AP-2 gamma)
- HDAC8 (histone deacetylase 8)
- NIPBL (NIPBL cohesin loading factor)
- ESCO2 (establishment of sister chromatid cohesion N-acetyltransferase 2)
- FABP7 (fatty acid binding protein 7)
- UBC (ubiquitin C)
- ACE (angiotensin I converting enzyme)
- FOXC1 (forkhead box C1)
- CYP1B1 (cytochrome P450 family 1 subfamily B member 1)
- GJB2 (gap junction protein beta 2)
- C6 (complement C6)
- PITX2 (paired like homeodomain 2)
- BRD7 (bromodomain containing 7)
- TRIO (trio Rho guanine nucleotide exchange factor)
- ACTA2 (actin alpha 2, smooth muscle)
- VEGFA (vascular endothelial growth factor A)
- TFAP2A (transcription factor AP-2 alpha)
- KPNA5 (karyopherin subunit alpha 5)
- HSF2 (heat shock transcription factor 2)
- KDR (kinase insert domain receptor)
- BMP4 (bone morphogenetic protein 4)
- STAR (steroidogenic acute regulatory protein)
- PLN (phospholamban)
- RAD21 (RAD21 cohesin complex component)
- TNFRSF11B (TNF receptor superfamily member 11b)
- GJB3 (gap junction protein beta 3)
- HEY2 (hes related family bHLH transcription factor with YRPW motif 2)
- ANKH (ANKH inorganic pyrophosphate transport regulator)
- FGF2 (fibroblast growth factor 2)
- GJB6 (gap junction protein beta 6)
- SHH (sonic hedgehog signaling molecule)
- CD163 (CD163 molecule)
- SMC1A (structural maintenance of chromosomes 1A)
- GFAP (glial fibrillary acidic protein)
- GRIK2 (glutamate ionotropic receptor kainate type subunit 2)
- GJA5 (gap junction protein alpha 5)
- PKIB (cAMP-dependent protein kinase inhibitor beta)
- GJC2 (gap junction protein gamma 2)
- NRK (Nik related kinase)
- BMP2 (bone morphogenetic protein 2)
- ROS1 (ROS proto-oncogene 1, receptor tyrosine kinase)
- SMC3 (structural maintenance of chromosomes 3)
